# Wnt-Frizzled-LRP5/6 complex

Organism: Gallus gallus
Source: Gene Ontology annotations
Aspect: cellular component
Evidence codes: IEA electronic annotation

A protein complex containing a secreted Wnt protein associated with its receptor, Frizzled (Fz), and co-receptor low density lipoprotein receptor-related protein 5 (LRP5) or LRP6.

Genes annotated directly (2):
- FZD8 (frizzled class receptor 8): part of, IEA
- LRP6 (LDL receptor related protein 6): part of, IEA

Identifier: GO:1990851
Synonyms: Wnt-FZD-LRP5/6 trimeric complex; Wnt.Fz.LRP ternary complex
Parent terms: is a plasma membrane protein complex
